Organism: Rattus norvegicus
Source: Gene Ontology annotations
Aspect: biological process
Evidence codes: IDA direct assay

Genes annotated directly (1):
- Npy (neuropeptide Y): involved in, IDA PMID:22860197

GO term: regulation of nerve growth factor production
Any process that modulates the frequency, rate, or extent of production of nerve growth factor (NGF).
Identifier: GO:0032903
Synonyms: regulation of beta-nerve growth factor production; regulation of NGF production
Parent terms: is a regulation of neurotrophin production
Regulates: regulates nerve growth factor production
